Organism: Homo sapiens
Source: Probes & Drugs

Targets (35):
- HIF1A (hypoxia inducible factor 1 subunit alpha): inducer
- THPO (thrombopoietin): biochemical pActivity 7.4
- LMNA (lamin A/C): biochemical pActivity 5.5
- KDM4E (lysine demethylase 4E): biochemical pActivity 4.7
- MPO (myeloperoxidase): biochemical pActivity 6.05
- RORC (RAR related orphan receptor C): biochemical pActivity 4.85
- AOC3 (amine oxidase copper containing 3): inhibitor
- MAPT (microtubule associated protein tau): biochemical pActivity 5.2
- CYP3A4 (cytochrome P450 family 3 subfamily A member 4): biochemical pActivity 4.9
- GOT1 (glutamic-oxaloacetic transaminase 1): biochemical pActivity 4.74
- PTGS1 (prostaglandin-endoperoxide synthase 1): biochemical pActivity 5.21
- P4HA1 (prolyl 4-hydroxylase subunit alpha 1): inhibitor
- NR1I2 (nuclear receptor subfamily 1 group I member 2): cellular pActivity 6.35
- SMN1 (survival of motor neuron 1, telomeric): biochemical pActivity 5.2
- ALDH1A1 (aldehyde dehydrogenase 1 family member A1): biochemical pActivity 5.3
- AOX1 (aldehyde oxidase 1): biochemical pActivity 5.41
- TP53 (tumor protein p53): biochemical pActivity 5.4
- BCHE (butyrylcholinesterase): biochemical pActivity 5.51
- PKM (pyruvate kinase M1/2): biochemical pActivity 5.1
- CHRM1 (cholinergic receptor muscarinic 1): biochemical pActivity 7.55
- LPO (lactoperoxidase): biochemical pActivity 5.92
- PHKA2 (phosphorylase kinase regulatory subunit alpha 2): biochemical pActivity 5.7
- CYP1A2 (cytochrome P450 family 1 subfamily A member 2): biochemical pActivity 5.75
- ADRA1A (adrenoceptor alpha 1A): biochemical pActivity 4.7
- BLM (BLM RecQ like helicase): biochemical pActivity 4.0
- FBXO3 (F-box protein 3): biochemical pActivity 4.9
- PMP22 (peripheral myelin protein 22): biochemical pActivity 4.32
- FFP: biochemical pActivity 4.92
- ACHE (acetylcholinesterase (Yt blood group)): biochemical pActivity 5.16
- CYP2D6 (cytochrome P450 family 2 subfamily D member 6 (gene/pseudogene)): biochemical pActivity 4.9
- NPC1 (NPC intracellular cholesterol transporter 1): biochemical pActivity 5.59
- MAOA (monoamine oxidase A): biochemical pActivity 4.63
- ACOX1 (acyl-CoA oxidase 1): biochemical pActivity 6.38
- ALOX15 (arachidonate 15-lipoxygenase): biochemical pActivity 5.44
- RAB9A (RAB9A, member RAS oncogene family): biochemical pActivity 5.64

Compound: HYDRALAZINE
